# TMEM30B

Organism: Homo sapiens
Source: miEAA, miRTarBase mature

microRNAs (63):
- hsa-miR-1224-5p
- hsa-miR-1262
- hsa-miR-142-5p
- hsa-miR-151a-5p
- hsa-miR-151b
- hsa-miR-26b-5p
- hsa-miR-3133
- hsa-miR-3150b-3p
- hsa-miR-3161
- hsa-miR-335-5p
- hsa-miR-34b-3p
- hsa-miR-377-3p
- hsa-miR-377-5p
- hsa-miR-3915
- hsa-miR-4263
- hsa-miR-4649-5p
- hsa-miR-4666a-5p
- hsa-miR-4689
- hsa-miR-4701-3p
- hsa-miR-4708-5p
- hsa-miR-4751
- hsa-miR-4759
- hsa-miR-4784
- hsa-miR-5004-5p
- hsa-miR-548a-5p
- hsa-miR-548ab
- hsa-miR-548ad-5p
- hsa-miR-548ae-5p
- hsa-miR-548ak
- hsa-miR-548am-5p
- hsa-miR-548ap-5p
- hsa-miR-548aq-5p
- hsa-miR-548ar-5p
- hsa-miR-548as-5p
- hsa-miR-548au-5p
- hsa-miR-548av-5p
- hsa-miR-548ay-5p
- hsa-miR-548b-5p
- hsa-miR-548bb-5p
- hsa-miR-548c-5p
- hsa-miR-548d-5p
- hsa-miR-548h-5p
- hsa-miR-548i
- hsa-miR-548j-5p
- hsa-miR-548k
- hsa-miR-548l
- hsa-miR-548o-5p
- hsa-miR-548w
- hsa-miR-548y
- hsa-miR-559
- hsa-miR-5590-3p
- hsa-miR-576-5p
- hsa-miR-599
- hsa-miR-6086
- hsa-miR-655-5p
- hsa-miR-6729-5p
- hsa-miR-6736-5p
- hsa-miR-6741-5p
- hsa-miR-6858-5p
- hsa-miR-6888-5p
- hsa-miR-765
- hsa-miR-8054
- hsa-miR-8485
